Organism: Homo sapiens
Source: GenCC gene-disease validity submissions

Genes (1):
- DHTKD1 (dehydrogenase E1 and transketolase domain containing 1): strong (autosomal dominant, Labcorp Genetics (formerly Invitae)) PMID:23141294 PMID:28251916; supportive (autosomal dominant, Orphanet) PMID:23141294; strong (autosomal dominant, PanelApp Australia) PMID:23141294 PMID:28902413

Disease: Charcot-Marie-Tooth disease axonal type 2Q
Identifier: MONDO:0014012
